GP5 (Homo sapiens): relations recorded in curated interaction databases

GP5 interacts with ABHD3 (BioGRID) [PMID 33961781]; ACAD8 (BioGRID) [PMID 33961781]; ADGRG6 (BioGRID) [PMID 33961781]; ADGRL3 (BioGRID) [PMID 33961781]; ARL10 (BioGRID) [PMID 33961781]; ARL6IP5 (BioGRID) [PMID 33961781]; ATP12A (BioGRID) [PMID 33961781]; ATP1A3 (BioGRID) [PMID 33961781]; ATP2A3 (BioGRID) [PMID 33961781]; ATP2C1 (BioGRID) [PMID 33961781]; ATP5MC1 (BioGRID) [PMID 33961781]; CALM1 (BioGRID) [PMID 11468167]; CALM2 (BioGRID) [PMID 11468167]; CALM3 (BioGRID) [PMID 11468167]; CDS2 (BioGRID) [PMID 33961781]; CLN3 (BioGRID) [PMID 33961781]; CMTM6 (BioGRID) [PMID 33961781]; CNNM2 (BioGRID) [PMID 33961781]; CNNM4 (BioGRID) [PMID 33961781]; CNPY3 (BioGRID) [PMID 33961781]; CNPY4 (BioGRID) [PMID 33961781]; COX18 (BioGRID) [PMID 33961781]; DERL2 (BioGRID) [PMID 33961781]; DHCR24 (BioGRID) [PMID 33961781]; DNAJC11 (BioGRID) [PMID 33961781].
GP5 interacts with F2 (HPRD) [PMID 9129030]; FAM241A (BioGRID) [PMID 33961781]; GHITM (BioGRID) [PMID 33961781]; GP1BA (BioGRID/HPRD) [PMID 1730602, 7782333]; GP1BB (HPRD) [PMID 7782333]; GP9 (IntAct/HPRD) [PMID 1730602, 7782333]; GPRC5C (BioGRID) [PMID 33961781]; HMOX2 (BioGRID) [PMID 33961781]; HSPD1 (BioGRID) [PMID 33961781]; IGSF3 (BioGRID) [PMID 33961781]; KDELR3 (BioGRID) [PMID 33961781]; LMF1 (BioGRID) [PMID 33961781]; LRRC40 (BioGRID) [PMID 33961781]; MGST3 (BioGRID) [PMID 33961781]; MSMO1 (BioGRID) [PMID 33961781]; PGRMC2 (BioGRID) [PMID 33961781]; PRC1 (BioGRID) [PMID 31586073]; PTDSS2 (BioGRID) [PMID 33961781]; RAB29 (BioGRID) [PMID 33961781]; RAET1L (BioGRID) [PMID 33961781]; RHOBTB3 (BioGRID) [PMID 33961781]; RNF123 (BioGRID) [PMID 29676528]; RSAD1 (BioGRID) [PMID 33961781]; RTN2 (BioGRID) [PMID 33961781]; RTN4 (BioGRID) [PMID 33961781].
GP5 interacts with SGPP1 (BioGRID) [PMID 33961781]; SLC19A2 (BioGRID) [PMID 33961781]; SLC38A10 (BioGRID) [PMID 33961781]; SLC39A10 (BioGRID) [PMID 33961781]; STARD3NL (BioGRID) [PMID 33961781]; TM9SF3 (BioGRID) [PMID 33961781]; TMC6 (BioGRID) [PMID 33961781]; TMEM70 (BioGRID) [PMID 33961781]; TOMM22 (BioGRID) [PMID 33961781]; TOMM40 (BioGRID) [PMID 33961781]; TTYH3 (BioGRID) [PMID 33961781]; UBAC2 (BioGRID) [PMID 33961781]; VKORC1L1 (BioGRID) [PMID 33961781]; VMA21 (BioGRID) [PMID 33961781]; YIPF5 (BioGRID) [PMID 33961781]; YWHAZ (HPRD) [PMID 9425086]; ZYG11B (BioGRID) [PMID 33961781].
GP5 is in a complex with FLNA (IntAct) [PMID 14681455, 16293600]; GP1BA (IntAct) [PMID 14681455, 16293600, 23336709, 25297919]; GP1BB (IntAct) [PMID 14681455, 16293600, 23336709, 25297919]; GP9 (IntAct) [PMID 14681455, 16293600, 23336709, 25297919].